# neuropilin binding

Organism: Rattus norvegicus
Source: Gene Ontology annotations
Aspect: molecular function
Evidence codes: IBA biological aspect of ancestor; IEA electronic annotation; ISO sequence orthology

Binding to a member of the neuropilin family.

Genes annotated directly (5):
- Abl1 (ABL proto-oncogene 1, non-receptor tyrosine kinase): enables, IEA; ISO
- Pxn (paxillin): enables, ISO
- Sema3a (semaphorin 3A): enables, IBA; ISO
- Taok2 (TAO kinase 2): enables, ISO
- Vegfa (vascular endothelial growth factor A): enables, ISO

Genes annotated directly: enables, IBA (11):
Sema3b, Sema3c, Sema3d, Sema3e, Sema3f, Sema3g, Sema4a, Sema4b, Sema4d, Sema4f, Sema4g

Shown not to apply (1):
- Sema7a (semaphorin 7A (John Milton Hagen blood group)): enables, IBA

Identifier: GO:0038191
Synonyms: neuropilin-binding; Nrp binding
Parent terms: is a signaling receptor binding
